increased chronic myelocytic leukemia incidence
Mus musculus, Mouse Genome Informatics, Mammalian Phenotype annotations of single-gene genotypes

higher than normal incidence of a heterogeneous group of myeloproliferative disorders that may evolve into acute leukemia in late stages

Identifier: MP:0005481
Synonyms: increased chronic myelocytic leukaemia incidence
Parent terms: is a increased leukemia incidence

Genes whose perturbation gives this phenotype (8):
- Alox15 (arachidonate 15-lipoxygenase): Alox15<tm1Fun>/Alox15<tm1Fun> PMID:17043146
- Chordc1 (cysteine and histidine rich domain containing 1): Chordc1<tm1Mbra>/Chordc1<+> PMID:25678499
- Esr2 (estrogen receptor 2 (beta)): Esr2<tm1Unc>/Esr2<tm1Unc> PMID:12740446
- Irf8 (interferon regulatory factor 8): Irf8<tm1Hor>/Irf8<tm1Hor> PMID:8861914; Irf8<tm1Hor>/Irf8<+> PMID:8861914
- Rigi (RNA sensor RIG-I): Rigi<tm1Zgwg>/Rigi<tm1Zgwg> PMID:18650396
- Sipa1 (signal-induced proliferation associated gene 1): Sipa1<tm1Nm>/Sipa1<tm1Nm> PMID:12892713; Sipa1<tm1Nm>/Sipa1<+> PMID:12892713
- Tet2 (tet methylcytosine dioxygenase 2): Tet2<tm1.1Mjxu>/Tet2<tm1.1Mjxu> PMID:21803851; Tet2<tm1.1Mjxu>/Tet2<+> PMID:21803851
- Zfand2b (zinc finger, AN1 type domain 2B): Zfand2b<tm1Otin>/Zfand2b<tm1Otin> PMID:26692333
